spermatogenesis
Xenopus tropicalis, Gene Ontology annotations

The developmental process by which male germ line stem cells self renew or give rise to successive cell types resulting in the development of a spermatozoa.

Identifier: GO:0007283
Synonyms: generation of spermatozoa
Parent terms: is a developmental process involved in reproduction; is a male gamete generation
Child terms with annotated genes: spermatocyte division (1); spermatid differentiation (29)
Aspect: biological process
Evidence codes: IBA biological aspect of ancestor; IEA electronic annotation; ISS sequence or structural similarity

Genes annotated directly (4):
- m1ap (meiosis 1 associated protein): acts upstream of or within, IEA | involved in, IBA
- mael (maelstrom spermatogenic transposon silencer): acts upstream of or within, ISS | involved in, IBA
- tdrd7 (tudor domain containing 7): acts upstream of or within, ISS | involved in, IBA
- tdrp (testis development related protein): acts upstream of or within, IEA | involved in, IBA

Genes annotated directly: acts upstream of or within, IEA (11):
dmc1 tcfl5 cdyl mea1 mov10l1 syce3 katnal1 spata6l xrn2 spata6 jag2

Genes annotated directly: acts upstream of or within, ISS (8):
- alkbh5 (alkB homolog 5, RNA demethylase)
- drc7 (dynein regulatory complex subunit 7)
- ift20 (intraflagellar transport 20)
- larp7 (La ribonucleoprotein domain family member 7)
- lgr4 (leucine-rich repeat containing G protein-coupled receptor 4)
- mettl14 (methyltransferase 14, N6-adenosine-methyltransferase non-catalytic subunit)
- piwil2 (piwi-like RNA-mediated gene silencing 2)
- trip13 (thyroid hormone receptor interactor 13)

Genes annotated directly: involved in, IBA (40):
ar, brdt, btbd18, cnbd2, fkbp6, ift25, iftap, LOC100489248, LOC100490189, LOC100493511, LOC100495973, LOC100496251, LOC101730880, LOC101730911, LOC101734221, LOC105946870, LOC105947023, LOC116408257, LOC116409496, LOC116409788, LOC116410516, LOC116411000, mei4, nicol1, nr0b1,
pafah1b2, piwil3, piwil4, pmfbp1, sass6, six6os1, spmap2, spmip7, stra8, tdrd1, tdrd6, tdrkh, ttll3, XB5950141, zglp1

Further genes annotated to more specific terms (29):
abhd2, adgb, agfg1, armc2, cfap157, cfap206, cfap43, cfap44, cfap47, cfap61, cfap65, dnah12, fndc3a, iqcg, nme5, pld6, rfx2, ropn1l, rsph1, sec23ip, spef2, sycp3, tdrd5, topaz1, tpgs1,
ttc12, ttll1, ttll5, yif1b
